cytosolic ciliogenesis
Xenopus tropicalis, Gene Ontology annotations

The process in which an axoneme is exposed entirely or partially to the cytoplasm or by which the cytoplasmic portion is assembled or extended. Cytosolic ciliogenesis can occur following compartmentalized ciliogenesis, in which the cilium is formed within a compartment separated from the cytoplasm.

Identifier: GO:0061824
Parent terms: is a cilium assembly
Aspect: biological process
Evidence codes: IBA biological aspect of ancestor

Genes annotated directly (1):
- wdr44 (WD repeat domain 44): involved in, IBA
